Organism: Mus musculus
Source: MSigDB 2026.2.Mm, GO biological process

Members (9):
- Oas1d (2'-5' oligoadenylate synthetase 1D)
- Oas1h (2'-5' oligoadenylate synthetase 1H)
- Oas1c (2'-5' oligoadenylate synthetase 1C)
- Oas1a (2'-5' oligoadenylate synthetase 1A)
- Dhx35 (DEAH-box helicase 35)
- Oas3 (2'-5' oligoadenylate synthetase 3)
- Mavs (mitochondrial antiviral signaling protein)
- Oas1f (2'-5' oligoadenylate synthetase 1F)
- Oas1e (2'-5' oligoadenylate synthetase 1E)

Gene set: GOBP_IP_10_PRODUCTION
IP-10 production
Exact source: GO:0071612
